Organism: Rattus norvegicus
Source: Reactome, Enrichment Map gene sets
Note: members projected from human orthologs

Genes (59):
Supt6h, Supt5h, Eloa, LOC120097457, Ctdp1, Ssrp1, Ccnh, Ercc2, Gtf2h2, Nelfe, LOC120097531, Gtf2h1, Polr2i, Ccnt2, Polr2b, Eloc, Polr2d, Ercc3, Polr2f, Polr2a, LOC120098305, Polr2j, Elob, Supt16h, Gtf2h3,
Polr2e, Iws1, Tcea1, Eaf2, Eloa-ps1, Eaf1, Ncbp1, Skic8, Mllt1, Gtf2f1, Cdc73, Ncbp2, Mnat1, Nelfb, Aff4, Eloa2l, Ccnt1, Polr2c, Mllt3, Leo1, Polr2g, Gtf2h5, Ccnk, Paf1, Ctr9,
Nelfa, Eloa-ps3, Gtf2f2, Ell, Nelfcd, Cdk9, Cdk7, AC109542.1, Supt4h1

Pathway: Formation of RNA Pol II elongation complex
Identifier: 10184291
